GO term: purine-rich negative regulatory element binding
Species: Homo sapiens
Database: Gene Ontology annotations
Description: Binding to a 30-bp purine-rich negative regulatory element; the best characterized such element is found in the first intronic region of the rat cardiac alpha-myosin heavy chain gene, and contains two palindromic high-affinity Ets-binding sites (CTTCCCTGGAAG). The presence of this element restricts expression of the gene containing it to cardiac myocytes.
Identifier: GO:0032422
Parent terms: is a transcription cis-regulatory region binding
Aspect: molecular function
Evidence codes: IBA biological aspect of ancestor; IDA direct assay; IEA electronic annotation; ISS sequence or structural similarity

Genes annotated directly (4):
- ELK3 (ETS transcription factor ELK3): enables, IDA PMID:12933792
- PURA (purine rich element binding protein A): enables, IEA; ISS (occurs in cardiac muscle cell); IBA
- PURB (purine rich element binding protein B): enables, IEA; ISS (occurs in cardiac muscle cell); IBA
- PURG (purine rich element binding protein G): enables, IEA; IBA
